GO term: cerebellar Purkinje cell layer formation
Species: Homo sapiens
Database: Gene Ontology annotations
Description: The process that gives rise to the cerebellar Purkinje cell layer. This process pertains to the initial formation of a structure from unspecified parts. The Purkinje cell layer lies just underneath the molecular layer of the cerebellar cortex. It contains the neuronal cell bodies of the Purkinje cells that are arranged side by side in a single layer. Candelabrum interneurons are vertically oriented between the Purkinje cells. Purkinje neurons are inhibitory and provide the output of the cerebellar cortex through axons that project into the white matter. Extensive dendritic trees from the Purkinje cells extend upward in a single plane into the molecular layer where they synapse with parallel fibers of granule cells.
Identifier: GO:0021694
Parent terms: is a anatomical structure formation involved in morphogenesis; part of cerebellar Purkinje cell layer morphogenesis; part of cerebellar cortex formation
Child terms with annotated genes: cerebellar Purkinje cell differentiation (6)
Aspect: biological process
Evidence codes: IEA electronic annotation

Genes annotated directly (1):
- WHRN (whirlin): involved in, IEA

Further genes annotated to more specific terms (6):
- ATP7A (ATPase copper transporting alpha)
- AGTPBP1 (ATP/GTP binding carboxypeptidase 1)
- FAIM2 (Fas apoptotic inhibitory molecule 2)
- CEND1 (cell cycle exit and neuronal differentiation 1)
- LHX1 (LIM homeobox 1)
- FOXP2 (forkhead box P2)
